Organism: Homo sapiens
Source: Enrichr library Rummagene transcription factors
Set type: gene sets mined from supplementary tables of open-access papers
Resource: https://rummagene.com/

Genes (20):
- POLR2H (RNA polymerase II, I and III subunit H)
- NME1 (NME/NM23 nucleoside diphosphate kinase 1)
- NME2 (NME/NM23 nucleoside diphosphate kinase 2)
- HTR1B (5-hydroxytryptamine receptor 1B)
- EPPK1 (epiplakin 1)
- RUVBL2 (RuvB like AAA ATPase 2)
- PSMA2 (proteasome 20S subunit alpha 2)
- PDIA6 (protein disulfide isomerase family A member 6)
- ACLY (ATP citrate lyase)
- PPP1R7 (protein phosphatase 1 regulatory subunit 7)
- NME1-NME2 (NME1-NME2 readthrough)
- STIP1 (stress induced phosphoprotein 1)
- LYZ (lysozyme)
- NME2P1 (NME2 pseudogene 1)
- RPL38 (ribosomal protein L38)
- KIF5B (kinesin family member 5B)
- ATIC (5-aminoimidazole-4-carboxamide ribonucleotide formyltransferase/IMP cyclohydrolase)
- PPP1R8 (protein phosphatase 1 regulatory subunit 8)
- DYNC1H1 (dynein cytoplasmic 1 heavy chain 1)
- PSMA7 (proteasome 20S subunit alpha 7)

Gene set: PMC3568013-1471-2105-13-128-S4.xls-NME2-Unnamed 11 NME2
Study: PMC3568013
